Organism: Homo sapiens
Source: miEAA, NPInter mature

microRNAs (113):
hsa-miR-302b-3p, hsa-miR-138-2-3p, hsa-miR-655-3p, hsa-miR-1283, hsa-miR-548x-3p, hsa-miR-181b-3p, hsa-miR-4276, hsa-miR-373-3p, hsa-miR-190a-5p, hsa-miR-520e-3p, hsa-miR-4295, hsa-miR-302d-3p, hsa-miR-567, hsa-miR-22-3p, hsa-miR-4300, hsa-miR-186-3p, hsa-miR-513b-5p, hsa-miR-411-3p, hsa-miR-301b-3p, hsa-miR-548l, hsa-miR-802, hsa-miR-342-3p, hsa-miR-19a-3p, hsa-miR-3123, hsa-miR-381-3p,
hsa-miR-570-3p, hsa-miR-10a-3p, hsa-miR-656-3p, hsa-miR-610, hsa-miR-130a-3p, hsa-miR-548d-3p, hsa-miR-1323, hsa-miR-651-5p, hsa-miR-590-3p, hsa-miR-3158-3p, hsa-miR-325, hsa-miR-1284, hsa-miR-34c-3p, hsa-miR-20b-3p, hsa-miR-30d-3p, hsa-miR-3163, hsa-miR-34b-3p, hsa-miR-4282, hsa-miR-4328, hsa-miR-548m, hsa-miR-196a-3p, hsa-miR-3156-5p, hsa-miR-9-3p, hsa-miR-3666, hsa-miR-520c-3p,
hsa-miR-920, hsa-miR-1285-3p, hsa-miR-628-3p, hsa-miR-1253, hsa-miR-30e-3p, hsa-miR-28-3p, hsa-miR-302e, hsa-miR-3065-3p, hsa-miR-3140-3p, hsa-miR-600, hsa-miR-520b-3p, hsa-miR-548n, hsa-miR-372-3p, hsa-miR-4266, hsa-miR-520a-5p, hsa-miR-19b-2-5p, hsa-miR-30a-3p, hsa-miR-301a-3p, hsa-miR-3139, hsa-miR-524-3p, hsa-miR-633, hsa-miR-3116, hsa-miR-27a-3p, hsa-miR-369-3p, hsa-miR-3185,
hsa-miR-126-3p, hsa-miR-612, hsa-miR-618, hsa-miR-562, hsa-miR-205-3p, hsa-miR-379-3p, hsa-miR-2052, hsa-miR-520d-3p, hsa-miR-130b-3p, hsa-miR-3146, hsa-miR-300, hsa-miR-548k, hsa-miR-3121-3p, hsa-miR-330-3p, hsa-miR-16-1-3p, hsa-miR-2054, hsa-miR-19b-1-5p, hsa-miR-582-3p, hsa-miR-297, hsa-miR-644a, hsa-miR-216a-3p, hsa-miR-3142, hsa-miR-761, hsa-miR-3145-3p, hsa-miR-33a-3p,
hsa-miR-888-3p, hsa-miR-214-3p, hsa-miR-556-3p, hsa-miR-10b-3p, hsa-miR-708-3p, hsa-miR-302a-3p, hsa-miR-520d-5p, hsa-miR-454-3p, hsa-miR-561-3p, hsa-miR-26a-1-3p, hsa-miR-26a-2-3p, hsa-miR-335-3p, hsa-miR-142-3p

microRNA set: RPRD1A
